XPA (XPA, DNA damage recognition and repair factor)
Homo sapiens, ChEA3 tissue library, hematopoietic

Content: genes co-expressed with the factor in samples of this tissue

Co-expressed genes (300):
GSTM5, RP11-19J3.5, ATP13A2, TRBV12-2, CCDC179, BNIP3P27, H2AZP4, SLCO3A1, RP11-713P14.1, FAM185BP, RP11-231N9.1, CASP1, MPP3, WDFY4, PADI3, REX1BD, OR10J2P, FABP9, TMEM41A, RP11-79D8.2, HACE1, RPS2P52, COLEC11, RP11-43D4.2, RPS11P5,
ZNF292, B4GALT7, IGHV3-30-2, MTND2P19, SFXN1, AC009961.5, SLFN5, USP9YP34, RP1-168P16.3, GSTZ1, RP11-119H12.1, CH17-13I23.2, TEX46, IGHV3-79, RALGAPA1, HMGN2P35, TUBB4BP5, RP11-463C14.1, CHCHD2P8, LL0XNC01-16G2.1, AC005262.4, BNIP3P8, H1-7, CTD-2526L21.3, LRBA,
MAGI3, EML1, CTD-2311M21.2, SEC22A, RPL23AP65, SLC25A39P1, CKS1BP3, CNTNAP5, RP11-465B22.3, RP11-252P18.1, PHC1, PSMA6P2, PAM, CLCN3P1, OSBPL9P1, RDX, GS1-531I17.2, RP11-100N21.1, RPL26P3, KCNAB1, RPLP1P11, AASDH, RPL7P52, AP000889.1, MTND5P6,
ZNF772, ARHGEF4, VASH2, AC078899.1, AGBL4, NDUFA5P11, RP11-468N14.11, EEF1A1P8, FAM227B, KMT5B, IGHV3-33-2, RNGTT, NCOR1P1, THRB, ALOX12P2, RP11-43F13.1, VPS8, AL132640.1, PEDS1, SPECC1L-ADORA2A, PRKAG3, UFSP2, PLD2, DDX47, KIF17,
CYCSP23, GOLGA6L9, RP11-455J15.1, CYGB, CTD-2017D15.1, C1GALT1P2, FIP1L1, RPL15P3, RNF169, PTPN7, CTNNA2, SOX10, SAMD5, RP11-516A11.1, RPL21P11, RP3-415N12.1, HERC2P8, MTND5P2, EEF1A1P38, CYP3A43, KRT18P27, TMEM200A, SLC20A1, FBXL20, CTD-2179L22.1,
RABL2B, PPARGC1B, RPL23AP2, VSTM2A, TSACC, PDK1, CA13, CEP250, RP11-101E5.2, RPL7P6, RP1-76C18.1, RASGEF1C, THOC2, RP11-626A5.2, KCNAB3, EEF1A1P9, RANBP9, ZNF235, IRGQ, TAF11, MED15P5, QRICH1, F2RL2, NECTIN4, DUS4L,
CLIC4P2, MTCYBP27, RP11-440K22.1, OBI1, TAC4, XCR1, GARNL3, MRPL48, TRAJ45, PIGR, EEF1A1P4, CA6, RP11-613H2.2, ZNF843, CLDN4, RP1-102E24.6, WBP1LP1, MTND6P8, RARS2, STXBP2, IGLV3-2, HERC2P5, RP13-122B23.9, RNPC3, VSIG10,
PROM1, PLA2G2F, INO80, AC007395.4, RPL23AP74, CHCHD2P3, RPL12P48, TMPOP2, EEF1A1P19, KSR2, RPS3AP6, RP5-1142J19.2, CTC-338M12.13, RGS9, FBXW10, LANCL1, RRAS2, RP11-467I20.5, SPDYA, NSFP1, AC090804.1, RP11-676M6.1, RP11-778D9.4, ADRA1A, RPS3AP26,
CTB-47B11.1, RPL7P23, EEF1A1P11, FKBP9P1, TTN, RP13-198D9.4, RP11-46A10.6, LYLDT1, MPZL2, GTF2IRD2, RPS29P6, GPLD1, STYXL2, SLC25A21, FRG1CP, TTC32, PABPC1L2A, GTPBP8, TBC1D3P1, SLC24A1, IGHJ1, LATS1, RP11-210K20.6, MSI1, BRD8,
MAST3, EEF1A1P13, RP3-341D10.1, EOGT, LSM11, RPL10P3, RP11-12A20.4, AK6P1, CTD-2192J16.15, GRHL1, RBM7, RP11-267J23.1, VWC2, FBXO24, ABCA8, ANKRD13A, PNPLA4, CA5A, FLVCR2, BORCS7, USP9YP28, LRRN4CL, AL031601.4, RPS3AP5, MYO15A,
SCAPER, FRG2, PDCD6IP, AP000648.6, RPL30P15, COX14, RP11-374M1.11, DHRS4L1, MAP1LC3B2, CTD-2132H18.3, AL355480.1, AGAP4, NDUFA5P12, RP11-460G11.2, AC016894.1, RPL21P75, CTC-232H10.1, RBPJ, RGS17, NCOR1P3, TRAJ47, MTCO1P7, ENPP7P10, RP3-347M6.1, RAD18,
DCSTAMP, LCE2A, NUDT14, ATP5PBP2, PCMTD1P7, METTL2B, PCDHA9, G6PC1, DNAJC18, SLC25A16, RPLP0P6, CCZ1B, RBM4, OSBPL2, UCK2, PRR27, TSPAN3, TRAJ46, PMM2, SPAG16, PLEKHG6, HSPA2, CAGE1, AC008565.1, DNAH14
